Organism: Homo sapiens
Source: KEA3, Cheng.PPI library
Content: binding partners compiled by Cheng and colleagues

Interacting proteins (91):
ABI1, ABI3, ABL1, ACP1, AHCY, AK2, ANXA2, APEX1, ARHGAP10, ARHGEF6, ARHGEF7, BRAF, BTF3, CALR, CASP3, CASP7, CDC42, CLCN7, CPSF6, CSDE1, CTTN, DOCK2, DST, ECHS1, EIF3I,
EIF4B, EIF4E, EIF4G1, ELAVL1, GANAB, GCDH, GDI2, GIT1, GIT2, GOT2, GRB2, GSTM3, H4C1, HCK, HTT, LCK, LIMK1, LYN, MAPK1, MAPK3, MCM3, MKNK1, MYH10, MYL2, MYLK,
NCK1, NPHP1, NUDC, P4HB, PACSIN3, PCMT1, PEBP1, PGRMC1, PIN1, PPP2R2B, PSMA1, PSMA2, PSMB7, PSMD13, RAC1, RAC2, RAF1, RAP1B, RIOK3, RPL23A, RPL24, RPL32, RPS6, SH3GL2, SH3KBP1,
SH3PXD2A, SH3RF1, SH3RF3, SNX33, SNX9, SOD2, SORBS1, SORBS2, SORBS3, SRC, SYN1, TNK2, TRIM28, UBE2V1, VIM, YES1

Kinase: PAK2 (p21 (RAC1) activated kinase 2)
